Organism: Candida tropicalis MYA-3404
Source: Gene Ontology annotations
Aspect: cellular component
Evidence codes: IEA electronic annotation

Genes annotated directly (1):
- ACT1 (actin): located in, IEA

Further genes annotated to more specific terms (11):
- SLA2 (Sla2p)
- WAL1 (actin-binding protein)
- MYO5 (myosin 5)
- ARP3 (actin-related protein 3)
- IQG1 (Iqg1p)
- BNR1 (Bnr1p)
- SAC6 (fimbrin)
- RGA2 (Rga2p)
- RVS167 (amphiphysin)
- MYO1 (myosin 1)
- BNI1 (formin)

GO term: cortical actin cytoskeleton
The portion of the actin cytoskeleton, comprising filamentous actin and associated proteins, that lies just beneath the plasma membrane.
Identifier: GO:0030864
Parent terms: is a cortical cytoskeleton; part of actin cytoskeleton
Child terms with annotated genes: actomyosin contractile ring (5); actin cortical patch (6)
